Organism: Mus musculus
Source: MSigDB 2026.2.Mm, Mammalian Phenotype Ontology

Members (32):
- Abcc10 (ATP-binding cassette, sub-family C member 10)
- Ahr (aryl-hydrocarbon receptor)
- Arhgap1 (Rho GTPase activating protein 1)
- Bcl2 (B cell leukemia/lymphoma 2)
- Dcc (DCC netrin 1 receptor)
- Dkc1 (dyskeratosis congenita 1, dyskerin)
- Gata1 (GATA binding protein 1)
- Gon4l (gon-4 like)
- Il2rg (interleukin 2 receptor, gamma chain)
- Jak2 (Janus kinase 2)
- Kif15 (kinesin family member 15)
- Lta (lymphotoxin A)
- Ltb (lymphotoxin B)
- Ltbr (lymphotoxin B receptor)
- Lyn (Lyn proto-oncogene, Src family tyrosine kinase)
- Myb (Myb proto-oncogene, transcription factor)
- Nkx2-3 (NK2 homeobox 3)
- Prkdc (protein kinase, DNA activated, catalytic polypeptide)
- Rag2 (recombination activating gene 2)
- Recql4 (RecQ protein-like 4)
- Relb (Relb proto-oncogene, NFKB subunit)
- Rrm2b (ribonucleotide reductase M2 B (TP53 inducible))
- Stk4 (serine/threonine kinase 4)
- Tgfbr3 (transforming growth factor, beta receptor III)
- Tnf (tumor necrosis factor)
- Tnfsf11 (tumor necrosis factor (ligand) superfamily, member 11)
- Ttc7 (tetratricopeptide repeat domain 7)
- Twsg1 (twisted gastrulation BMP signaling modulator 1)
- Vhl (von Hippel-Lindau tumor suppressor)
- Wipf1 (WAS/WASL interacting protein family, member 1)
- Xrcc6 (X-ray repair cross complementing 6)
- Zfpm1 (zinc finger protein, multitype 1)

Gene set: MP_DECREASED_SPLEEN_WHITE_PULP_AMOUNT
reduction in the quantity of the parenchymatous tissue of the spleen that surrounds splenic blood vessels, consists of compact masses of lymphatic cells and is where foreign material removed from the blood is used to initiate an immune reaction that results in the production of antibodies
Exact source: MP:0008479
